Organism: Homo sapiens
Source: ChEA3 tissue library, lung
Content: genes co-expressed with the factor in samples of this tissue

Co-expressed genes (300):
SSU72L4, MBD3L5, RP11-432M8.9, RP11-432M8.17, RP11-432M8.13, MBD3L3, TRIM48, TRPS1, FAM90A28P, CTB-25J19.1, RP11-321E2.13, RP11-321E2.10, LEUTX, RP11-432M8.11, SSU72L3, TRIM43B, SSU72L5, ANKRD30BL, PRAMEF12, RP11-432M8.8, TRIM43, PIK3C2A, RP13-177J6.3, SNAI1P1, TRIM53AP,
RP11-432M8.12, SCN5A, MBD3L2, GABRQ, SSU72L1, RP11-432M8.16, CSPG4, ETF1, HMGB1P8, GLI3, PRAMEF7, PRAMEF27, HSPB8, CDR1, PRAMEF2, GYG2, PRAMEF8, PKNOX2, TNRC6A, SSU72L6, RP11-735A19.2, FAM90A27P, RP11-713H12.1, IGF2BP2, IL40,
CTB-1048E9.7, RPS3AP40, UPF3AP3, MAK, ERC1, RP11-7G12.1, UBQLN1, AC009961.2, AC016691.2, USHBP1, AC010886.2, ZNF583, PRR13P5, ATP1A2, SHANK1, RP11-345K20.2, GOLGA6L22, NKX1-1, DNAJC7, PRAMEF26, WDR17, DSTYK, RP11-555K12.1, PRAMEF4, LUC7L,
DIP2A, ADM, SYPL2, PRAMEF10, EP300, RTN3P1, HNRNPCL3, BEND3, POPDC1, TRIM49C, SPESP1, ANOS2P, TMEM131, PLAGL2, PRAMEF36P, RP11-72M10.2, STX3, INPP5F, SEPTIN12, PXYLP1, SLC25A4, NAA30, STXBP5, MRPS33, TRIP12,
MAGI1, RP11-7D5.2, CALU, RPL12P38, ITSN1, MIEF1, WIZ, GTF2IP11, TSPAN5, LARP1, OSBPL8, FLCN, DENND5B, ZRANB1, ZNF721, CEP250, C8orf74, AC004945.1, SLC4A5, MAP4K4, MTATP6P27, ZNF503, FTLP10, RPL23AP21, SGO2,
AC006355.3, TRIM49, EIF3A, ZNF703, TRIM49D2, SHISAL2A, PTPN14, OTUD7B, KPNA4, RPL7P41, SLMAP, FNIP1, DIS3, TRIM53CP, OCRL, HSBP1P1, TMEM151A, AMD1P4, PAPOLA, TINCR, ZAR1, POLR3A, EBF3, SOX11, UBE3C,
EXOC5, NRIP3, IGHVII-20-3, ADGRG4, USO1, PRAMEF9, MTMR9, GAP43, ZBTB8A, AC007969.5, ZNF605, ZFTA, CBX5, ELAVL1, ALS2, PRKAG2, TEX13C, LRRC4B, B3GNT4, OR7E13P, MTND1P23, DUX4L1, DUX4L2, DUX4L3, DUX4L5,
DUX4L6, NATD1, GLIS1, SSR3, PRAMEF14, MED15P9, SSBP3, PICALM, PANK3, MED14P1, BRSK1, TSC1, ZC3H8, PDE4C, ZNF554, PRAMEF20, ATXN2, LRRC77P, TIAM2, EPG5, PAQR7, GNPTG, GNA11, TCF20, RO60,
PRAMEF34P, RTN4, AMMECR1L, ZNF536, ZNF492, HUWE1, HDLBP, TNPO1, PNPLA1, SALL1, GDF11, ANKRD40, FSD1, C1orf94, KIF1B, UBE2M, WBP4, AP000357.4, AGO2, PAPOLB, LONP2, TLCD2, ZSCAN5DP, UBE2Q2P2, RPS4XP3,
MISO1, MEX3D, MRPS6P4, CREBBP, RP11-410C4.2, SHROOM2P1, DOCK7, ITGA5, GOLGA4, AP000435.3, FKBP1AP2, IFNA22P, CPED1, CLIC4, PDHX, GJA3, MTCO1P11, PGAP4, CABLES2, LUZP1, ADM2, RPS6KA3, DGKH, CCDC50, OSR1,
DIRAS1, TCP1, TAF1, OSBP, NFIC, ZCCHC14, DMWD, FLNC, SYDE1, CCDC8, BRD4, LASP1, RP11-548H18.2, RPP30, ZNF717, NOMO2, RP11-301M17.2, SRGAP1, NID1, RP11-63E5.1, CEP89, RRP15, VTI1A, RHOBTB3, HUNK,
CUL5, RUNDC3B, RP11-435I10.4, INSYN1, LYPD5, CEP19, MTCO1P22, NPIPA2, SYNJ1, MBD3, FKTN, RP11-321E2.6, SCRN1, TRIM49D1, ZKSCAN2, ILRUN, NDUFB4P4, PRDM5, RPL37P6, ELFN1, FCRL1, TPT1P6, HIGD1AP13, LARS1, CSNK1G1

Transcription factor: MEIS2 (Meis homeobox 2)
